# cyclin E1-CDK2 complex

Organism: Gallus gallus
Source: Gene Ontology annotations
Aspect: cellular component
Evidence codes: IBA biological aspect of ancestor; IEA electronic annotation

A protein complex consisting of cyclin E1 and cyclin-dependent kinase 2 (CDK2). Cyclins are characterized by periodicity in protein abundance throughout the cell cycle. Cyclin-dependent kinases represent a family of serine/threonine protein kinases that become active upon binding to a cyclin regulatory partner.

Genes annotated directly (2):
- CCNE1 (cyclin E1): part of, IBA
- CDK2 (cyclin dependent kinase 2): part of, IEA

Identifier: GO:0097134
Parent terms: is a cyclin-dependent protein kinase holoenzyme complex
